Organism: Homo sapiens
Source: Harmonizome dataset HMDB Metabolites of Enzymes
Set type: metabolite
Association: protein-metabolite associations by manual literature curation
Measurement: association by literature curation

Genes (34):
- APOA1 (apolipoprotein A1)
- APOA4 (apolipoprotein A4)
- APOA5 (apolipoprotein A5)
- APOB (apolipoprotein B)
- APOC3 (apolipoprotein C3)
- APOE (apolipoprotein E)
- CD36 (CD36 molecule (CD36 blood group))
- CEL (carboxyl ester lipase)
- CES1 (carboxylesterase 1)
- CETP (cholesteryl ester transfer protein)
- CPT1A (carnitine palmitoyltransferase 1A)
- CPT1B (carnitine palmitoyltransferase 1B)
- CPT2 (carnitine palmitoyltransferase 2)
- DGAT1 (diacylglycerol O-acyltransferase 1)
- DGAT2 (diacylglycerol O-acyltransferase 2)
- LIPA (lipase A, lysosomal acid type)
- LIPC (lipase C, hepatic type)
- LIPE (lipase E, hormone sensitive type)
- LIPF (lipase F, gastric type)
- LIPG (lipase G, endothelial type)
- LPL (lipoprotein lipase)
- MGLL (monoglyceride lipase)
- MOGAT1 (monoacylglycerol O-acyltransferase 1)
- MOGAT2 (monoacylglycerol O-acyltransferase 2)
- MOGAT3 (monoacylglycerol O-acyltransferase 3)
- MTTP (microsomal triglyceride transfer protein)
- P4HB (prolyl 4-hydroxylase subunit beta)
- PLB1 (phospholipase B1)
- PNLIP (pancreatic lipase)
- PNLIPRP1 (pancreatic lipase related protein 1)
- PNLIPRP2 (pancreatic lipase related protein 2 (gene/pseudogene))
- PNPLA3 (patatin like domain 3, 1-acylglycerol-3-phosphate O-acyltransferase)
- PNPLA4 (patatin like domain 4, phospholipase and triacylglycerol lipase)
- SLC27A1 (solute carrier family 27 member 1)

Gene list: TG(22:5(4Z,7Z,10Z,13Z,16Z)/14:1(9Z)/20:4(8Z,11Z,14Z,17Z))
Link: http://www.hmdb.ca/metabolites/HMDB54968
